microRNA set: Notch signaling pathway (GO:0007219)
Species: Mus musculus
Database: miEAA, GO Annotations indirect mature

microRNAs (169):
mmu-miR-16-5p, mmu-miR-378b, mmu-miR-1958, mmu-miR-202-5p, mmu-miR-15a-5p, mmu-miR-329-3p, mmu-miR-21a-5p, mmu-miR-5101, mmu-miR-22-3p, mmu-miR-362-5p, mmu-miR-34b-5p, mmu-miR-351-5p, mmu-miR-466f-3p, mmu-miR-17-5p, mmu-miR-203-3p, mmu-miR-133a-5p, mmu-miR-3061-3p, mmu-miR-27a-3p, mmu-miR-343, mmu-miR-466i-3p, mmu-miR-146b-5p, mmu-miR-466m-3p, mmu-miR-3969, mmu-miR-466e-3p, mmu-miR-1948-3p,
mmu-miR-5135, mmu-miR-574-5p, mmu-miR-362-3p, mmu-miR-7b-5p, mmu-miR-3966, mmu-miR-532-3p, mmu-miR-692, mmu-miR-466l-3p, mmu-miR-1929-5p, mmu-miR-669f-3p, mmu-miR-1195, mmu-miR-136-5p, mmu-miR-466d-3p, mmu-miR-466l-5p, mmu-miR-3065-5p, mmu-miR-125a-5p, mmu-miR-124-5p, mmu-miR-3473c, mmu-miR-24-3p, mmu-miR-25-3p, mmu-miR-490-5p, mmu-miR-467f, mmu-miR-181a-5p, mmu-miR-1971, mmu-miR-3089-5p,
mmu-miR-325-3p, mmu-miR-466o-3p, mmu-miR-1897-5p, mmu-miR-3471, mmu-miR-3102-3p, mmu-miR-124-3p, mmu-miR-467g, mmu-miR-1927, mmu-miR-802-5p, mmu-miR-466p-3p, mmu-miR-377-3p, mmu-miR-139-5p, mmu-miR-107-3p, mmu-miR-190a-5p, mmu-miR-34a-3p, mmu-miR-195a-5p, mmu-miR-101a-3p, mmu-miR-363-5p, mmu-miR-200c-3p, mmu-miR-466q, mmu-miR-466n-3p, mmu-miR-3971, mmu-miR-206-3p, mmu-miR-324-5p, mmu-miR-340-5p,
mmu-miR-709, mmu-miR-466d-5p, mmu-miR-5046, mmu-miR-669h-5p, mmu-miR-345-3p, mmu-miR-20a-5p, mmu-miR-196a-5p, mmu-miR-1894-5p, mmu-miR-146a-3p, mmu-miR-34c-5p, mmu-miR-137-3p, mmu-miR-146a-5p, mmu-miR-199b-3p, mmu-miR-541-5p, mmu-miR-222-3p, mmu-miR-466c-3p, mmu-miR-425-5p, mmu-miR-686, mmu-miR-344d-3p, mmu-miR-3074-2-3p, mmu-miR-712-5p, mmu-miR-182-5p, mmu-miR-3095-5p, mmu-miR-202-3p, mmu-miR-669c-3p,
mmu-miR-210-3p, mmu-miR-26a-5p, mmu-miR-1b-5p, mmu-miR-344e-3p, mmu-miR-410-3p, mmu-miR-1191a, mmu-miR-145a-5p, mmu-miR-503-5p, mmu-miR-130b-3p, mmu-miR-466b-3p, mmu-miR-150-5p, mmu-miR-92a-3p, mmu-miR-297b-3p, mmu-miR-23b-3p, mmu-miR-298-5p, mmu-miR-181b-5p, mmu-miR-129-5p, mmu-miR-380-3p, mmu-miR-665-3p, mmu-miR-3082-5p, mmu-miR-452-5p, mmu-miR-501-5p, mmu-miR-694, mmu-miR-466i-5p, mmu-miR-223-3p,
mmu-miR-208a-5p, mmu-miR-149-5p, mmu-miR-3057-3p, mmu-miR-101b-3p, mmu-miR-804, mmu-miR-132-3p, mmu-miR-323-3p, mmu-miR-3103-3p, mmu-miR-144-3p, mmu-miR-3079-3p, mmu-miR-196b-5p, mmu-miR-9-5p, mmu-miR-669m-3p, mmu-miR-1981-5p, mmu-miR-1192, mmu-miR-1912-3p, mmu-miR-687, mmu-miR-1950, mmu-miR-3108-5p, mmu-miR-188-3p, mmu-miR-30e-5p, mmu-miR-466k, mmu-miR-495-3p, mmu-miR-324-3p, mmu-miR-1a-3p,
mmu-miR-96-5p, mmu-miR-29b-2-5p, mmu-miR-138-5p, mmu-miR-29b-3p, mmu-miR-3105-5p, mmu-miR-451a, mmu-miR-741-3p, mmu-miR-219a-5p, mmu-miR-7a-5p, mmu-miR-1306-5p, mmu-miR-221-3p, mmu-miR-690, mmu-miR-34a-5p, mmu-miR-301b-3p, mmu-miR-125b-5p, mmu-miR-297a-5p, mmu-miR-466a-3p, mmu-miR-134-5p, mmu-miR-19b-3p
